Organism: Rattus norvegicus
Source: Alliance of Genome Resources disease annotations
Evidence codes: IEA electronic annotation

Associated genes (1):
- Ercc3 (ERCC excision repair 3, TFIIH core complex helicase subunit): implicated via orthology, IEA based on ERCC3 (Hsa), Ercc3 (Mmu)

Disease: xeroderma pigmentosum group B
A xeroderma pigmentosum characterized by that has material basis in mutation in the ERCC3 gene on chromosome 2q14.
Identifier: DOID:0110850
Synonyms: xeroderma pigmentosum, complementation group B; XPB; XPBC
Parent terms: is a xeroderma pigmentosum
